Urinary Incontinence
Homo sapiens, Harmonizome dataset CTD Gene-Disease Associations

Loss of the ability to control the urinary bladder leading to involuntary urination. (Human Phenotype Ontology, HP_0000020)

Link: http://ctdbase.org/detail.go?type=disease&acc=MESH:D014549
Set type: disease
Association: gene-disease associations by manual literature curation
Measurement: association by literature curation

Genes (107):
- ABCB1 (ATP binding cassette subfamily B member 1)
- CASP3 (caspase 3)
- CAT (catalase)
- PRL (prolactin)
- TNF (tumor necrosis factor)
- FOS (Fos proto-oncogene, AP-1 transcription factor subunit)
- BCL2 (BCL2 apoptosis regulator)
- CYP3A4 (cytochrome P450 family 3 subfamily A member 4)
- HTR2C (5-hydroxytryptamine receptor 2C)
- MAPK1 (mitogen-activated protein kinase 1)
- BAX (BCL2 associated X, apoptosis regulator)
- BDNF (brain derived neurotrophic factor)
- SLC22A2 (solute carrier family 22 member 2)
- MAPK3 (mitogen-activated protein kinase 3)
- TAC1 (tachykinin precursor 1)
- HTR1A (5-hydroxytryptamine receptor 1A)
- CYP2D6 (cytochrome P450 family 2 subfamily D member 6 (gene/pseudogene))
- AKT1 (AKT serine/threonine kinase 1)
- INS (insulin)
- EGR1 (early growth response 1)
- IL10 (interleukin 10)
- VEGFA (vascular endothelial growth factor A)
- IL1B (interleukin 1 beta)
- NR3C1 (nuclear receptor subfamily 3 group C member 1)
- REN (renin)
- IFNG (interferon gamma)
- IL6 (interleukin 6)
- NOS2 (nitric oxide synthase 2)
- AVP (arginine vasopressin)
- TP53 (tumor protein p53)
- DRD2 (dopamine receptor D2)
- HMOX1 (heme oxygenase 1)
- CYP2C9 (cytochrome P450 family 2 subfamily C member 9)
- IL2 (interleukin 2)
- HTR2A (5-hydroxytryptamine receptor 2A)
- CXCL8 (C-X-C motif chemokine ligand 8)
- GSTP1 (glutathione S-transferase pi 1)
- ADRB1 (adrenoceptor beta 1)
- CRH (corticotropin releasing hormone)
- CYP2C19 (cytochrome P450 family 2 subfamily C member 19)
- CTNNB1 (catenin beta 1)
- NPY (neuropeptide Y)
- KCNH2 (potassium voltage-gated channel subfamily H member 2)
- ABCG2 (ATP binding cassette subfamily G member 2 (JR blood group))
- SLC6A4 (solute carrier family 6 member 4)
- HMGCS1 (3-hydroxy-3-methylglutaryl-CoA synthase 1)
- TGFB1 (transforming growth factor beta 1)
- VCAM1 (vascular cell adhesion molecule 1)
- TAGLN (transgelin)
- FAS (Fas cell surface death receptor)
- JUN (Jun proto-oncogene, AP-1 transcription factor subunit)
- GABRA1 (gamma-aminobutyric acid type A receptor subunit alpha1)
- DDIT3 (DNA damage inducible transcript 3)
- RGS4 (regulator of G protein signaling 4)
- NPPB (natriuretic peptide B)
- FABP1 (fatty acid binding protein 1)
- PTGS2 (prostaglandin-endoperoxide synthase 2)
- CASP8 (caspase 8)
- SLC22A7 (solute carrier family 22 member 7)
- ACHE (acetylcholinesterase (Yt blood group))
- CASP9 (caspase 9)
- EDNRB (endothelin receptor type B)
- DRD1 (dopamine receptor D1)
- DUSP1 (dual specificity phosphatase 1)
- GAP43 (growth associated protein 43)
- CCL2 (C-C motif chemokine ligand 2)
- NFKB1 (nuclear factor kappa B subunit 1)
- GAD1 (glutamate decarboxylase 1)
- SOD1 (superoxide dismutase 1)
- RELA (RELA proto-oncogene, NF-kB subunit)
- STAT3 (signal transducer and activator of transcription 3)
- HRH1 (histamine receptor H1)
- IL1A (interleukin 1 alpha)
- NR1I2 (nuclear receptor subfamily 1 group I member 2)
- ABCC4 (ATP binding cassette subfamily C member 4 (PEL blood group))
- F2 (coagulation factor II, thrombin)
- CREB1 (cAMP responsive element binding protein 1)
- ABCC1 (ATP binding cassette subfamily C member 1 (ABCC1 blood group))
- COMT (catechol-O-methyltransferase)
- POMC (proopiomelanocortin)
- EGR2 (early growth response 2)
- GSK3B (glycogen synthase kinase 3 beta)
- PF4 (platelet factor 4)
- IL4 (interleukin 4)
- CYP1A2 (cytochrome P450 family 1 subfamily A member 2)
- EGR3 (early growth response 3)
- CDKN1A (cyclin dependent kinase inhibitor 1A)
- PRKCB (protein kinase C beta)
- MAPK8 (mitogen-activated protein kinase 8)
- ASNS (asparagine synthetase (glutamine-hydrolyzing))
- CYP3A5 (cytochrome P450 family 3 subfamily A member 5)
- CCND3 (cyclin D3)
- MAP2 (microtubule associated protein 2)
- ABCC2 (ATP binding cassette subfamily C member 2)
- TGFB2 (transforming growth factor beta 2)
- LHB (luteinizing hormone subunit beta)
- GSTM1 (glutathione S-transferase mu 1)
- BCL2L1 (BCL2 like 1)
- NUPR1 (nuclear protein 1, transcriptional regulator)
- INHBE (inhibin subunit beta E)
- SOD2 (superoxide dismutase 2)
- MAPK14 (mitogen-activated protein kinase 14)
- MPO (myeloperoxidase)
- IGF1 (insulin like growth factor 1)
- UGT1A1 (UDP glucuronosyltransferase family 1 member A1)
- ADORA2A (adenosine A2a receptor)
- KCNN2 (potassium calcium-activated channel subfamily N member 2)
